Pof1b
Mus musculus, miEAA, miRTarBase mature

microRNAs (2):
- mmu-miR-3470a
- mmu-miR-34b-3p
